chondrodysplasia punctata
Danio rerio, Alliance of Genome Resources disease annotations

A syndrome that is characterized by abnormal calcification of the epiphyses, causing stippling in radiography.

Identifier: DOID:2581
Synonyms: chondrodysplasia calcificans congenita; chondrodysplasia punctata congenita; chondrodysplasia punctata syndrome; chondrodystrophia calcificans congenita; dysplasia epiphysialis punctata; stippled epiphyses
Parent terms: is a monogenic disease; is a syndrome; is a osteochondrodysplasia
Child terms with annotated genes: X-linked chondrodysplasia punctata 1 (3); X-linked chondrodysplasia punctata 2 (2); rhizomelic chondrodysplasia punctata (6)
Evidence codes: IEA electronic annotation; TAS traceable author statement

Associated genes (3):
- arsh (arylsulfatase H): implicated via orthology, IEA based on ARSL (Hsa)
- ebp (EBP cholestenol delta-isomerase): implicated via orthology, IEA based on EBP (Hsa)
- msmo1 (methylsterol monooxygenase 1): implicated, TAS (nu7) PMID:32430393; TAS (nu81) PMID:32430393

Further genes annotated to more specific terms (8):
agps, far1, gnpat, gnpat2, hdac6, nsdhl, pex5, pex7
